Organism: Mus musculus
Source: miEAA, GO Annotations indirect mature

microRNAs (80):
- mmu-miR-146a-5p
- mmu-miR-1188-5p
- mmu-miR-34b-5p
- mmu-miR-128-3p
- mmu-miR-466k
- mmu-miR-374c-5p
- mmu-miR-532-5p
- mmu-miR-204-5p
- mmu-miR-21a-5p
- mmu-miR-709
- mmu-miR-466p-5p
- mmu-miR-3473a
- mmu-miR-126a-3p
- mmu-miR-466l-5p
- mmu-miR-20a-5p
- mmu-miR-1198-5p
- mmu-miR-758-3p
- mmu-miR-150-5p
- mmu-miR-1187
- mmu-miR-466d-5p
- mmu-miR-541-5p
- mmu-miR-16-5p
- mmu-miR-3963
- mmu-miR-185-5p
- mmu-miR-155-5p
- mmu-miR-29c-3p
- mmu-miR-301b-3p
- mmu-miR-106a-5p
- mmu-miR-3065-5p
- mmu-miR-17-3p
- mmu-miR-103-3p
- mmu-miR-223-3p
- mmu-miR-210-3p
- mmu-miR-882
- mmu-miR-466i-5p
- mmu-miR-15a-5p
- mmu-miR-1264-3p
- mmu-miR-495-3p
- mmu-miR-466e-5p
- mmu-miR-362-5p
- mmu-miR-297c-5p
- mmu-miR-466i-3p
- mmu-miR-26a-5p
- mmu-miR-9-5p
- mmu-miR-1970
- mmu-miR-20b-5p
- mmu-miR-297b-5p
- mmu-miR-31-5p
- mmu-miR-30e-5p
- mmu-miR-149-5p
- mmu-miR-466q
- mmu-miR-329-3p
- mmu-miR-5101
- mmu-miR-144-3p
- mmu-miR-93-5p
- mmu-miR-24-3p
- mmu-miR-218-5p
- mmu-miR-3059-5p
- mmu-miR-107-3p
- mmu-miR-199a-5p
- mmu-miR-137-3p
- mmu-miR-17-5p
- mmu-miR-101b-3p
- mmu-miR-466a-5p
- mmu-miR-101a-3p
- mmu-miR-1192
- mmu-miR-499-5p
- mmu-miR-340-5p
- mmu-miR-29b-3p
- mmu-miR-129-5p
- mmu-miR-599
- mmu-miR-687
- mmu-miR-466f-3p
- mmu-miR-297a-5p
- mmu-miR-190a-5p
- mmu-miR-362-3p
- mmu-miR-539-3p
- mmu-miR-106b-5p
- mmu-miR-381-3p
- mmu-miR-511-3p

microRNA set: camera-type eye morphogenesis (GO:0048593)
